Organism: Rattus norvegicus
Source: Gene Ontology annotations
Aspect: cellular component
Evidence codes: IBA biological aspect of ancestor; IEA electronic annotation; ISO sequence orthology

Genes annotated directly (3):
- Scap (SREBF chaperone): part of, IBA; IEA; ISO
- Srebf1 (sterol regulatory element binding transcription factor 1): part of, IEA; ISO
- Srebf2 (sterol regulatory element binding transcription factor 2): part of, ISO

GO term: SREBP-SCAP complex
A protein complex formed by the association of sterol regulatory element binding protein (SREBP) and SREBP-cleavage-activating protein (SCAP) in the ER membrane; in the absence of sterols, the SREBP-SCAP complex is packaged into COPII vesicles and travels to the Golgi apparatus to be processed.
Identifier: GO:0032936
Synonyms: Sre1-Scp1 complex
Parent terms: is a membrane protein complex
